Organism: Mus musculus
Source: miEAA, GO Annotations indirect mature

microRNAs (2):
mmu-miR-9-5p mmu-miR-124-3p

microRNA set: meiotic chromosome condensation (GO:0010032)
